# innate immune response (GO:0045087)

Organism: Homo sapiens
Source: miEAA, GO Annotations mature

microRNAs (2):
- hsa-miR-146a-5p
- hsa-miR-758-3p
